Organism: Mus musculus
Source: MouseCyc, ConsensusPathDB

Genes (6):
- Acly (ATP citrate lyase)
- Dlat (dihydrolipoamide S-acetyltransferase)
- Dld (dihydrolipoamide dehydrogenase)
- Pdha1 (pyruvate dehydrogenase E1 alpha 1)
- Pdha2 (pyruvate dehydrogenase E1 alpha 2)
- Pdhb (pyruvate dehydrogenase (lipoamide) beta)

Pathway: superpathway of acetyl-CoA biosynthesis
